Gallic Acid
Homo sapiens, Harmonizome dataset CTD Gene-Chemical Interactions

A trihydroxybenzoic acid in which the hydroxy groups are at positions 3, 4, and 5. (Chemical Entities of Biological Interest Ontology, CHEBI_30778)

Link: http://ctdbase.org/detail.go?type=chem&acc=D005707
Set type: chemical
Association: gene-chemical associations by manual literature curation
Measurement: association by literature curation

Genes (62):
NFKBIB, SULT2A1, SNCA, RPS6KA1, AKT1, MAPK9, LDHA, CDKN1B, CCNE1, IKBKB, BCR, MAP2K1, LDHB, CCKAR, PRKCA, ABCB1, MPO, RAC1, CASP8, FASLG, ODC1, RHOB, RPS6KA5, MAPK1, BAX,
PDX1, ABL1, TRPC5, CYP19A1, IL6, CASP7, GABPA, CAT, PPARG, MMP7, MMP9, CHUK, MGST1, GSR, MAPK3, CYCS, PTGS2, GRB2, CDC42, CDKN1A, TNF, ALAD, NCF1, SULT1A1, TNNT2,
APOB, RHOA, CASP3, CKB, MMP2, BCL2, CEBPB, CXCL8, CKM, RELA, MAPK8, AGER
